FGF14-AS2 (FGF14 antisense RNA 2)
Homo sapiens, LncTarD

Negatively regulated targets (1):
- miR-205-5p: Breast cancer, sponge, cell proliferation(-);cell migration(-);cell invasion(-);apoptosis process(+); PMID 31486497
